Organism: Homo sapiens
Source: Enrichr library Rare Diseases AutoRIF ARCHS4 Predictions
Set type: genes associated with a disease
Resource: https://amp.pharm.mssm.edu/geneshot/

Genes (200):
IL10RA, OGFR, NFKB1, TICAM1, TNFAIP2, SLC2A6, AMPD3, LCP1, SLC7A7, THEMIS2, GRAMD1A, PLEKHO1, TNFRSF1B, HK3, FMNL1, CSF1R, SUSD6, CFP, RASSF5, PILRA, CYTH1, TYMP, AQP9, LRRC25, C5AR1,
NAMPT, CDC42SE1, CD4, LILRB4, CD14, HLA-E, CYBB, SLC11A1, LILRB1, MYO1F, OSCAR, GMIP, NCF1, TLR4, TLR8, IGSF6, TGFB1, FPR2, IRF1, LILRB3, TRIM25, CLEC7A, NCF2, SIGLEC1, LCP2,
RELB, FCGRT, CCR5, ARHGAP27, PPP1R18, CTSS, PLBD1, VSIR, RNF149, CD53, PLAUR, MYO9B, PSAP, LITAF, SMAP2, PLEKHO2, CLEC4E, NCF4, TNFRSF14, IFNGR2, BCL3, APOBR, AOAH, LGALS9, RIN3,
AP5B1, IFI30, CD163, RHOG, IL1RN, GLIPR2, LAPTM5, C3AR1, LSP1, SIRPA, DDX60L, ELL, SIRPB1, CCRL2, GBP2, CEBPB, EMILIN2, IRAK2, LILRB2, SIGLEC9, SLC15A3, PFKFB3, EHBP1L1, ARRB2, TLR1,
STK40, RPS6KA1, ADA2, DHX58, PTAFR, PRKCD, TCIRG1, CASP5, ZC3H12A, FGR, GPR84, CHST15, PLCB2, NCF1C, LYN, EFHD2, PIK3AP1, MOB3C, TYROBP, ITGAX, TREM1, FPR1, TAP1, SAMHD1, HCK,
HLA-B, MX2, CD300LB, ADGRE5, STXBP2, NFAM1, NPL, ACSL1, LILRA5, CYTH4, DOCK2, TRAF1, RNF19B, WIPF1, EVI2B, GPSM3, HLA-A, SBNO2, IL6R, MGAT1, HELZ2, TNIP1, FCGR2C, N4BP1, GRN,
WAS, SPI1, LACTB, ADAM8, CCR1, NCF1B, MAN2B1, ADGRE2, CD68, SIGLEC5, NOD2, MYO1G, TLR2, ICAM1, CXCL16, SECTM1, TBXAS1, ARHGAP30, ELF4, IRF5, LILRA6, CSF2RB, MPEG1, HCLS1, PTPRJ,
ADORA2A, ITGAM, CTSZ, ALOX5, SLC43A2, FCER1G, NCKAP1L, STAT6, NFKB2, SIGLEC14, NINJ1, SQOR, UNC93B1, PPM1M, STX11, GNAI2, VASP, TMEM127, IL17RA, NADK, PIK3R5, EHD1, TOM1, ARAP1, VAV1

Gene set: Mevalonic aciduria
